Organism: Rattus norvegicus
Source: Gene Ontology annotations
Aspect: molecular function
Evidence codes: IEA electronic annotation; ISO sequence orthology; ISS sequence or structural similarity

Genes annotated directly (3):
- B4galt2 (beta-1,4-galactosyltransferase 2): enables, ISO
- Lalba (lactalbumin, alpha): enables, IEA; ISO
- B4galt1 (beta-1,4-galactosyltransferase 1): enables, IEA; ISS; ISO

GO term: lactose synthase activity
Catalysis of the reaction: UDP-galactose + D-glucose = UDP + lactose.
Identifier: GO:0004461
Parent terms: is a UDP-galactosyltransferase activity
